# cellular response to oxygen-glucose deprivation

Organism: Mus musculus
Source: Gene Ontology annotations
Aspect: biological process
Evidence codes: IEA electronic annotation; ISO sequence orthology

Any process that results in a change in state or activity of a cell (in terms of movement, secretion, enzyme production, gene expression, etc.) as a result of the deprivation of oxygen and glucose.

Genes annotated directly (5):
- Dram1 (DNA-damage regulated autophagy modulator 1): involved in, IEA
- Becn1 (beclin 1, autophagy related): involved in, IEA
- Acvr2a (activin receptor IIA): involved in, ISO
- Inhba (inhibin beta-A): involved in, IEA
- Mapk8 (mitogen-activated protein kinase 8): involved in, ISO

Identifier: GO:0090650
Synonyms: cellular response to OGD
Parent terms: is a cellular response to nutrient levels; is a cellular response to decreased oxygen levels; is a response to oxygen-glucose deprivation
